Organism: Mus musculus
Source: Mouse Genome Informatics, Mammalian Phenotype annotations of single-gene genotypes

Genes whose perturbation gives this phenotype (27):
- Bgn (biglycan): Bgn<tm1Mfy>/Y PMID:9731537
- Cav1 (caveolin 1, caveolae protein): Cav1<tm1Mls>/Cav1<tm1Mls> PMID:17550335
- cby (chubby): cby/cby PMID:3571949
- Cdkn1c (cyclin dependent kinase inhibitor 1C): Cdkn1c<tm1Bbd>/Cdkn1c<tm1Bbd> PMID:9136926; Cdkn1c<tm1Sje>/Cdkn1c<tm1Sje> PMID:9144284
- Col2a1 (collagen, type II, alpha 1): Col2a1<tm1Prc>/Col2a1<tm1Prc> PMID:7590256; Col2a1<Dmm>/Col2a1<Dmm> PMID:7276808; Col2a1<Dmm>/Col2a1<+> PMID:7276808; 2 more
- Cst5 (cystatin D): Cst5<tm1Hkaw>/Cst5<tm1Hkaw> PMID:16680148
- Fgfr2 (fibroblast growth factor receptor 2): Fgfr2<tm3.1Cxd>/Fgfr2<+> PMID:18242159
- Fos (Fos proto-oncogene, AP-1 transcription factor subunit): Fos<tm1Wag>/Fos<tm1Wag> PMID:1465144
- Fosl2 (fos-like antigen 2): Fosl2<tm1Wag>/Fosl2<tm1Wag> PMID:15509771
- Gdf5 (growth differentiation factor 5): Gdf5<Rgsc451>/Gdf5<Rgsc451> PMID:17656374
- Hapln1 (hyaluronan and proteoglycan link protein 1): Hapln1<tm1Nid>/Hapln1<tm1Nid> PMID:9988279
- Hells (helicase, lymphoid specific): Hells<tm1Rarc>/Hells<tm1Rarc> PMID:15105378
- Hspg2 (perlecan (heparan sulfate proteoglycan 2)): Hspg2<tm1Rdgr>/Hspg2<tm1Rdgr> PMID:17213231
- Kl (klotho): Kl<tm1Yin>/Kl<tm1Yin> PMID:14528024
- Ncdn (neurochondrin): Ncdn<tm1Afu>/Ncdn<+> PMID:14559245
- Nlrp3 (NLR family, pyrin domain containing 3): Nlrp3<tm3.1Hhf>/Nlrp3<+> PMID:22558291
- ocd (osteochondrodystrophy): ocd/ocd PMID:2013688
- Runx2 (runt related transcription factor 2): Runx2<tm1Ldq>/Runx2<tm1Ldq> PMID:15007057
- Slc10a7 (solute carrier family 10 (sodium/bile acid cotransporter family), member 7): Slc10a7<tm1a(EUCOMM)Hmgu>/Slc10a7<tm1a(EUCOMM)Hmgu> PMID:30082715
- Slc26a2 (solute carrier family 26 (sulfate transporter), member 2): Slc26a2<tm1Aros>/Slc26a2<tm1Aros> PMID:15703192
- Slc30a5 (solute carrier family 30 (zinc transporter), member 5): Slc30a5<tm1Ynak>/Slc30a5<tm1Ynak> PMID:12095919
- Slc37a4 (solute carrier family 37 (glucose-6-phosphate transporter), member 4): Slc37a4<tm1Jyc>/Slc37a4<tm1Jyc> PMID:12925567
- Slc39a13 (solute carrier family 39 (metal ion transporter), member 13): Slc39a13<tm1Thir>/Slc39a13<tm1Thir> PMID:18985159
- smc (spondylo-metaphyseal chondrodysplasia): smc/smc
- Sumf1 (sulfatase modifying factor 1): Sumf1<Gt(RST760)Byg>/Sumf1<Gt(RST760)Byg> PMID:17360554
- Tnfrsf11b (tumor necrosis factor receptor superfamily, member 11b (osteoprotegerin)): Tnfrsf11b<tm1Wss>/Tnfrsf11b<tm1Wss> PMID:9573043
- Trip11 (thyroid hormone receptor interactor 11): Trip11<m1Mawa>/Trip11<m1Mawa> PMID:20089971

Further genes annotated to more specific terms (3):
Acp5, Cyp27b1, Fgf23

Phenotype: abnormal long bone epiphysis morphology
any structural anomaly of the rounded end of a long bone
Identifier: MP:0000131
Synonyms: abnormal epiphysis morphology
Parent terms: is a abnormal skeleton development; is a abnormal long bone morphology
Child terms with annotated genes: thickened long bone epiphysis (5)
